Aplasia/hypoplasia of the 1st metatarsal
Homo sapiens, Human Phenotype Ontology gene annotations

Absence or underdevelopment of the first metatarsal bone.

Identifier: HP:0010067
Synonyms: Absent/small 1st long bone of foot; Absent/underdeveloped 1st long bone of foot
Parent terms: is a Abnormality of the first metatarsal bone
Child terms with annotated genes: Absent first metatarsal (2)

Genes with this phenotype in their diseases (2):
- FIG4 (FIG4 phosphoinositide 5-phosphatase): Yunis-Varon syndrome (ORPHA:3472, frequent)
- VAC14 (VAC14 component of PIKFYVE complex): Yunis-Varon syndrome (ORPHA:3472, frequent)

Further genes annotated to more specific terms (2):
TWIST1 FGFR2
